microRNA set: GO0003208 cardiac ventricle morphogenesis
Species: Mus musculus
Database: miEAA, miRWalk GO mature

microRNAs (3):
mmu-miR-146a-5p, mmu-miR-15a-5p, mmu-miR-34a-5p
